Organism: Mus musculus
Source: Alliance of Genome Resources disease annotations
Evidence codes: IEA electronic annotation

Associated genes (1):
- Aldh1a3 (aldehyde dehydrogenase family 1, subfamily A3): implicated via orthology, IEA based on ALDH1A3 (Hsa)

Disease: isolated microphthalmia 8
An isolated microphthalmia characterized by bilateral severe microphthalmia autosomal recessive inheritance of that has material basis in homozygous mutation in the ALDH1A3 gene on chromosome 15q26.
Identifier: DOID:0060841
Synonyms: ALDH1A3-related condition; MCOP8
Parent terms: is a autosomal recessive disease; is a isolated microphthalmia
